Organism: Mus musculus
Source: miEAA, miRTarBase mature

microRNAs (14):
mmu-miR-297b-3p, mmu-miR-329-3p, mmu-miR-362-3p, mmu-miR-466a-3p, mmu-miR-466d-3p, mmu-miR-466e-3p, mmu-miR-466f-3p, mmu-miR-466i-3p, mmu-miR-466n-3p, mmu-miR-467f, mmu-miR-467g, mmu-miR-669f-3p, mmu-miR-669m-3p, mmu-miR-875-3p

microRNA set: Dennd4a
